Curated Gene Ontology annotations of one organism
Evidence codes: EXP inferred from experiment; IDA direct assay; ISS sequence or structural similarity

exo-alpha-sialidase activity (molecular function, GO:0004308)
- HN (Hemagglutinin-neuraminidase): enables, EXP PMID:39088577

host cell cytoplasm (cellular component, GO:0030430)
- N (Nucleoprotein): located in, ISS

virion membrane (cellular component, GO:0055036)
- HN: located in, ISS

negative stranded viral RNA replication (biological process, GO:0039689)
- N: involved in, IDA PMID:25948749
- V/P (Phosphoprotein): involved in, IDA PMID:24501400

negative stranded viral RNA transcription (biological process, GO:0039697)
- N: involved in, IDA PMID:25948749
- V/P: involved in, IDA PMID:24501400

symbiont-mediated suppression of host cytoplasmic pattern recognition receptor signaling pathway via inhibition of MDA-5 activity (biological process, GO:0039554)
- V/P: involved in, IDA PMID:15563593

Organism: Mumps orthorubulavirus
